GO term: zinc ion import into synaptic vesicle
Species: Bos taurus
Database: Gene Ontology annotations
Description: The directed movement of Zn2+ ions from the cytoplasm into the lumen of a cytoplasmic vesicle.
Identifier: GO:0099180
Synonyms: zinc import into synaptic vesicle; Zn2+ import into synaptic vesicle
Parent terms: is a zinc ion import into organelle
Aspect: biological process
Evidence codes: IEA electronic annotation

Genes annotated directly (1):
- SLC30A3 (solute carrier family 30 member 3): involved in, IEA
